Organism: Homo sapiens
Source: DGIdb

Targets (8):
- HRH1 (histamine receptor H1): TEND, TdgClinicalTrial
- CHRM4 (cholinergic receptor muscarinic 4): TEND, TdgClinicalTrial
- DRD2 (dopamine receptor D2): agonist; GuideToPharmacology
- CHRM1 (cholinergic receptor muscarinic 1): TEND, TdgClinicalTrial
- CHRM5 (cholinergic receptor muscarinic 5): TEND, TdgClinicalTrial
- CHRM3 (cholinergic receptor muscarinic 3): TEND, TdgClinicalTrial
- PTGS2 (prostaglandin-endoperoxide synthase 2): inhibitor; GuideToPharmacology
- CHRM2 (cholinergic receptor muscarinic 2): TEND, TdgClinicalTrial

Compound: BENZQUINAMIDE
